positive regulation of ATP biosynthetic process (GO:2001171)
Mus musculus, miEAA, GO Annotations indirect mature

microRNAs (59):
- mmu-let-7b-5p
- mmu-let-7c-5p
- mmu-miR-101a-3p
- mmu-miR-106a-5p
- mmu-miR-106b-5p
- mmu-miR-10a-5p
- mmu-miR-10b-5p
- mmu-miR-1195
- mmu-miR-1199-5p
- mmu-miR-122-5p
- mmu-miR-124-3p
- mmu-miR-125a-5p
- mmu-miR-125b-5p
- mmu-miR-129-5p
- mmu-miR-150-5p
- mmu-miR-15a-5p
- mmu-miR-17-5p
- mmu-miR-181a-5p
- mmu-miR-185-5p
- mmu-miR-1954
- mmu-miR-199a-3p
- mmu-miR-20a-5p
- mmu-miR-22-3p
- mmu-miR-223-3p
- mmu-miR-24-3p
- mmu-miR-26a-5p
- mmu-miR-26b-5p
- mmu-miR-27a-5p
- mmu-miR-3064-3p
- mmu-miR-3089-5p
- mmu-miR-324-3p
- mmu-miR-3473a
- mmu-miR-34a-5p
- mmu-miR-363-5p
- mmu-miR-376b-3p
- mmu-miR-449a-5p
- mmu-miR-451a
- mmu-miR-466d-5p
- mmu-miR-466f
- mmu-miR-466f-3p
- mmu-miR-466h-5p
- mmu-miR-466i-5p
- mmu-miR-466j
- mmu-miR-466k
- mmu-miR-466l-5p
- mmu-miR-466m-3p
- mmu-miR-466m-5p
- mmu-miR-466n-5p
- mmu-miR-466o-3p
- mmu-miR-467b-5p
- mmu-miR-467e-5p
- mmu-miR-467h
- mmu-miR-544-3p
- mmu-miR-669m-5p
- mmu-miR-696
- mmu-miR-709
- mmu-miR-758-3p
- mmu-miR-882
- mmu-miR-93-5p
